C6orf62
Homo sapiens, miEAA, NPInter mature

microRNAs (119):
hsa-miR-4314 hsa-miR-103a-2-5p hsa-miR-3168 hsa-miR-200b-3p hsa-miR-553 hsa-miR-145-3p hsa-miR-372-3p hsa-miR-129-2-3p hsa-miR-577 hsa-miR-4307 hsa-miR-1180-3p hsa-miR-1266-5p hsa-miR-335-3p hsa-miR-579-3p hsa-miR-4330 hsa-miR-338-3p hsa-miR-382-3p hsa-miR-511-5p hsa-miR-582-3p hsa-miR-548t-5p hsa-miR-651-5p hsa-miR-31-3p hsa-miR-93-3p hsa-miR-514a-3p hsa-miR-107
hsa-miR-527 hsa-miR-224-3p hsa-miR-363-3p hsa-miR-744-3p hsa-miR-32-3p hsa-miR-377-3p hsa-miR-376a-5p hsa-miR-548c-3p hsa-miR-522-3p hsa-miR-548o-3p hsa-miR-25-3p hsa-miR-30e-3p hsa-miR-634 hsa-miR-1243 hsa-miR-7-2-3p hsa-miR-199b-3p hsa-miR-578 hsa-miR-4302 hsa-miR-10b-3p hsa-miR-545-3p hsa-miR-223-3p hsa-miR-141-3p hsa-miR-590-3p hsa-miR-544a hsa-miR-30a-3p
hsa-miR-4310 hsa-miR-942-5p hsa-miR-23b-3p hsa-miR-380-3p hsa-miR-3156-5p hsa-miR-92b-3p hsa-miR-1301-3p hsa-miR-539-5p hsa-miR-330-3p hsa-miR-3129-5p hsa-miR-4324 hsa-miR-1184 hsa-miR-30d-3p hsa-miR-101-3p hsa-miR-891b hsa-miR-4329 hsa-miR-130a-3p hsa-miR-29b-2-5p hsa-miR-605-5p hsa-miR-154-3p hsa-miR-1284 hsa-miR-23c hsa-miR-508-3p hsa-miR-4303 hsa-miR-1193
hsa-miR-216b-5p hsa-miR-425-3p hsa-miR-205-3p hsa-miR-515-3p hsa-miR-548g-3p hsa-miR-218-1-3p hsa-miR-501-3p hsa-miR-29a-3p hsa-miR-628-3p hsa-miR-148a-3p hsa-miR-1910-5p hsa-miR-10a-3p hsa-miR-4276 hsa-miR-3130-3p hsa-miR-199a-3p hsa-miR-1244 hsa-miR-429 hsa-miR-554 hsa-miR-92a-1-5p hsa-miR-4277 hsa-miR-607 hsa-miR-152-3p hsa-miR-367-3p hsa-miR-144-3p hsa-miR-2054
hsa-miR-576-3p hsa-miR-127-3p hsa-miR-493-3p hsa-miR-3163 hsa-miR-23a-3p hsa-miR-1236-3p hsa-miR-514b-3p hsa-miR-2053 hsa-miR-610 hsa-miR-1323 hsa-miR-641 hsa-miR-4280 hsa-miR-569 hsa-miR-518a-3p hsa-miR-148b-3p hsa-miR-1179 hsa-miR-548d-3p hsa-miR-4261 hsa-miR-4251
